Organism: Homo sapiens
Source: miEAA, miRTarBase mature

microRNAs (15):
- hsa-miR-671-5p
- hsa-miR-6811-5p
- hsa-miR-26b-5p
- hsa-miR-6847-5p
- hsa-miR-4434
- hsa-miR-27a-3p
- hsa-miR-5197-3p
- hsa-miR-4784
- hsa-miR-6511b-5p
- hsa-miR-1253
- hsa-miR-4786-3p
- hsa-miR-3150b-3p
- hsa-miR-5703
- hsa-miR-6804-5p
- hsa-miR-4516

microRNA set: GATA2
